Cell type: Natural killer T(NKT)-like cell, Liver
Species: Homo sapiens
Database: CellMarker 2.0
Papers: Single-cell RNA sequencing reveals intrahepatic and peripheral immune characteristics related to disease phases in HBV-infected patients. Gut 2022 (PMID 35361683)
Tissue: Liver
Condition: normal

Marker genes (2):
- CD3E (CD3 epsilon subunit of T-cell receptor complex): experiment (PMID 35361683)
- KLRF1 (killer cell lectin like receptor F1): experiment (PMID 35361683)
